Organism: Homo sapiens
Source: DGIdb

Targets (16):
- SYP (synaptophysin): NCI
- DUSP6 (dual specificity phosphatase 6): NCI
- PTHLH (parathyroid hormone like hormone): NCI
- ITGA5 (integrin subunit alpha 5): NCI
- ABCB1 (ATP binding cassette subfamily B member 1): NCI
- WT1 (WT1 transcription factor): NCI
- HRAS (HRas proto-oncogene, GTPase): NCI
- FCGR3A (Fc gamma receptor IIIa): NCI
- AQP1 (aquaporin 1 (Colton blood group)): NCI
- FCGR3B (Fc gamma receptor IIIb): NCI
- NOS2 (nitric oxide synthase 2): NCI
- VIM (vimentin): NCI
- ITGAM (integrin subunit alpha M): NCI
- MPO (myeloperoxidase): NCI
- LAMP1 (lysosome associated membrane protein 1): NCI
- RARA (retinoic acid receptor alpha): NCI

Compound: DIMETHYL SULFOXIDE
